Gene list: GOBP_NEGATIVE_REGULATION_OF_BINDING
Species: Mus musculus
Database: MSigDB 2026.2.Mm, GO biological process
Description: negative regulation of binding
Exact source: GO:0051100

Members (14):
Ptprf, Gtf2f1, Sympk, Ddx11, Sox11, Smo, Ilrun, Wapl, Id2, Hmga2, Efhb, Itgb1bp1, Psme3ip1, Zfp90
